Organism: Sus scrofa
Source: Gene Ontology annotations
Aspect: cellular component
Evidence codes: IBA biological aspect of ancestor; IEA electronic annotation; ISS sequence or structural similarity

Genes annotated directly (4):
- UBA1 (ubiquitin like modifier activating enzyme 1): colocalizes with, IEA
- JUP (junction plakoglobin): located in, IEA; ISS
- DSG1 (desmoglein 1): is active in, IBA | located in, IEA; ISS
- PKP4 (plakophilin 4): located in, ISS

Genes annotated directly: is active in, IBA | located in, IEA (5):
- DSC2 (desmocollin 2)
- DSG3 (desmoglein 3)
- DSC3 (desmocollin 3)
- DSG4 (desmoglein 4)
- DSC1 (desmocollin 1)

Genes annotated directly: located in, IEA (18):
- CDH1 (cadherin 1)
- CDH2 (cadherin 2)
- CDH3 (cadherin 3)
- CDH4 (cadherin 4)
- CDSN (corneodesmosin)
- DSG2 (desmoglein 2)
- DSP (desmoplakin)
- EVPL (envoplakin)
- JAM3 (junctional adhesion molecule 3)
- KAZN (kazrin, periplakin interacting protein)
- KLHL24 (kelch like family member 24)
- PERP (p53 apoptosis effector related to PMP22)
- PKP1 (plakophilin 1)
- PKP2 (plakophilin 2)
- PKP3 (plakophilin 3)
- PNN
- POF1B (POF1B actin binding protein)
- PPL (periplakin)

Further genes annotated to more specific terms (1):
VCL

GO term: desmosome
A cell-cell junction in which: on the cytoplasmic surface of each interacting plasma membrane is a dense plaque composed of a mixture of intracellular anchor proteins; a bundle of keratin intermediate filaments is attached to the surface of each plaque; transmembrane adhesion proteins of the cadherin family bind to the plaques and interact through their extracellular domains to hold the adjacent membranes together by a Ca2+-dependent mechanism.
Identifier: GO:0030057
Synonyms: macula adherens; spot desmosome
Parent terms: is a cell-cell junction
Child terms with annotated genes: outer dense plaque of desmosome (1); inner dense plaque of desmosome (1)
